Compounds and their targets, Probes & Drugs
Organism: Homo sapiens
Each line gives the genes, then the name.

TUBB2B (biochemical pActivity 4.85) -> PD180458
TUBB2B (biochemical pActivity 4.85); TUBA1A (biochemical pActivity 4.85) -> PD180620
TUBB2B (biochemical pActivity 4.94) -> PD180524
TUBB2B (biochemical pActivity 5.02) -> ER-67880
TUBB2B (biochemical pActivity 5.21) -> Tubulin polymerization-IN-59
TUBB2B (biochemical pActivity 5.25) -> PD217245
TUBB2B (biochemical pActivity 5.48) -> PD179958
TUBB2B (biochemical pActivity 5.48); TUBA1A (biochemical pActivity 5.48) -> PD180608
TUBB2B (biochemical pActivity 5.52) -> N-Deacetylcolchicine
TUBB2B (biochemical pActivity 5.54) -> PD011312
TUBB2B (biochemical pActivity 5.58) -> PD020731
TUBB2B (biochemical pActivity 5.64) -> PD182457
TUBB2B (biochemical pActivity 5.66) -> MPT0B098
TUBB2B (biochemical pActivity 5.75) -> PD182635
TUBB2B (biochemical pActivity 5.82); TUBA1A (biochemical pActivity 5.82) -> PD182971
TUBB2B (biochemical pActivity 5.85) -> PD070148
TUBB2B (biochemical pActivity 5.96) -> PD127658
TUBB2B (biochemical pActivity 5.96); TUBA1A (biochemical pActivity 5.96) -> PD180617
TUBB2B (biochemical pActivity 6.21) -> ICX5608909
TUBB2B (biochemical pActivity 6.28); TUBA1A (biochemical pActivity 6.28) -> COMBRETASTATIN ANALOG 1
TUBB2B (biochemical pActivity 6.6) -> PD043661
TUBB2B (inhibitor; covalent) -> PD193497
TUBB2B (inhibitor; covalent) -> PD193501
TUBB2B (inhibitor; covalent) -> PD194736
TUBB2B (inhibitor; covalent) -> PD195385
TUBB5 (binding agent) -> RGN6024
TUBB5 (covalent; biochemical pActivity 4.39) -> PD168554
TUBB5 (covalent; biochemical pActivity 4.61) -> PD168552
TUBB5 (covalent; biochemical pActivity 4.68) -> PD168551
TUBB5 (covalent; biochemical pActivity 4.77) -> PD168555
TUBB5 (covalent; biochemical pActivity 4.91) -> PD168556
TUBB5 (covalent; biochemical pActivity 5.1) -> SMI 481
TUBB5 (covalent; biochemical pActivity 5.12) -> PD168564
TUBB5 (covalent; biochemical pActivity 5.16) -> PD168553
TUBB5 (covalent; biochemical pActivity 5.31) -> PD168557
TUBB5 (covalent; biochemical pActivity 5.33) -> PD168558
TUBB5 (covalent; biochemical pActivity 5.53) -> PD168546
TUBB5 (covalent; biochemical pActivity 5.81) -> PD168541
TUBB5 (covalent; biochemical pActivity 5.85) -> PD168542
TUBB5 (covalent; biochemical pActivity 5.92) -> PD168563
